GO term: regulation of systemic arterial blood pressure by renin-angiotensin
Species: Sus scrofa
Database: Gene Ontology annotations
Description: The process in which renin-angiotensin modulates the force with which blood passes through the circulatory system.
Identifier: GO:0003081
Synonyms: blood pressure regulation by renin-angiotensin
Parent terms: is a regulation of systemic arterial blood pressure by hormone
Child terms with annotated genes: regulation of systemic arterial blood pressure by circulatory renin-angiotensin (8); regulation of blood volume by renin-angiotensin (1); maintenance of blood vessel diameter homeostasis by renin-angiotensin (2)
Aspect: biological process
Evidence codes: IEA electronic annotation; ISS sequence or structural similarity

Genes annotated directly (4):
- ACE (angiotensin I converting enzyme): involved in, IEA
- ACE2 (angiotensin converting enzyme 2): involved in, IEA
- AGT (angiotensinogen): involved in, IEA
- ENPEP (glutamyl aminopeptidase): involved in, IEA; ISS

Further genes annotated to more specific terms (6):
LOC100515049, ATP6AP2, EDNRB, REN, AGTR1, ANPEP
